Relations of Homo sapiens DNAJA3 in MSigDB transcription factor motif sets, through Pathway Commons

DNAJA3 has its expression controlled by DBP; NRF1.